positive regulation of T-helper 1 cell differentiation
Mus musculus, Gene Ontology annotations

Any process that activates or increases the frequency, rate or extent of T-helper 1 cell differentiation.

Identifier: GO:0045627
Synonyms: up regulation of T-helper 1 cell differentiation; up-regulation of T-helper 1 cell differentiation; upregulation of T-helper 1 cell differentiation
Parent terms: is a positive regulation of immune effector process; is a positive regulation of T-helper cell differentiation; is a regulation of T-helper 1 cell differentiation
Regulates: positively regulates T-helper 1 cell differentiation
Aspect: biological process
Evidence codes: IC inferred by curator; IDA direct assay; IEA electronic annotation; IGI genetic interaction; IMP mutant phenotype; ISO sequence orthology; ISS sequence or structural similarity; TAS traceable author statement

Genes annotated directly (8):
- Anxa1 (annexin A1): involved in, ISS; IEA; ISO
- Ccl19 (C-C motif chemokine ligand 19): involved in, IDA PMID:15845453
- Ccr2 (C-C motif chemokine receptor 2): involved in, IC PMID:14662900
- Ccr7 (C-C motif chemokine receptor 7): involved in, IC PMID:15845453
- Hlx (H2.0-like homeobox): acts upstream of or within, IGI with Il4ra (positively regulates T-helper 1 cell differentiation) PMID:16424184; IMP (positively regulates T-helper 1 cell differentiation) PMID:16424184
- Irf1 (interferon regulatory factor 1): involved in, TAS PMID:11244049
- Ripk2 (receptor (TNFRSF)-interacting serine-threonine kinase 2): acts upstream of or within, IMP PMID:11894097
- Socs5 (suppressor of cytokine signaling 5): involved in, IDA PMID:12242343
